# Basal-Like Breast Carcinoma

Organism: Homo sapiens
Source: Enrichr library DisGeNET
Set type: genes associated with a disease
Resource: https://www.disgenet.org

Genes (21):
BMI1 CSPP1 EGF EGFR ERBB2 ESR1 FOXA2 FOXF2 HGF IDO1 IL6 ITK MAZ MELK MET MIR126 NTRK1 PGR SLC22A3 SNAI2 SOX10
